Gene set: decreased circulating ldl cholesterol level
Species: Mus musculus (genes given as human orthologs)
Database: Harmonizome dataset MPO Gene-Phenotype Associations
Description: reduced amount in the blood of the lipoprotein:cholesterol complex that transports cholesterol out of the arteries and around the body, for use by various tissues in normal bodily functions (Mammalian Phenotype Ontology, MP_0000183)
Link: http://www.informatics.jax.org/searches/Phat.cgi?id=MP:0000183
Set type: phenotype
Association: gene-phenotype associations from phenotyping studies of knockout mice
Measurement: association by various assays depending on phenotype

Genes (50):
NSUN2 ABCA1 APOB MTTP CDH23 CHD7 STARD4 TRPC3 SLC16A2 LPL KIT MTA1 ADIPOR2 OED XPNPEP1 HIF1AN GHR P2RY13 ANGPTL3 MYO6 TBC1D10A SEC16B SOAT2 MYO7A APOC3
APOE ACTB PCSK9 CBX6 LPIN1 PITPNM1 APOA1 OSTM1 AKAP9 PRKAR2B PON2 DBN1 NR0B2 SEC24A TMC6 UTS2 SYT1 HSD11B1 MALRD1 NR2C2 UBE3B SETD1A MOGAT2 MYSM1 SAR1B
